# NAD biosynthetic process

Organism: Homo sapiens
Source: Harmonizome dataset GO Biological Process Annotations 2025
Set type: biological process
Association: gene-biological process associations from curated gene annotations
Measurement: association by literature curation

The chemical reactions and pathways resulting in the formation of nicotinamide adenine dinucleotide, a coenzyme present in most living cells and derived from the B vitamin nicotinic acid; biosynthesis may be of either the oxidized form, NAD, or the reduced form, NADH. (Gene Ontology, GO_0009435)

Genes (9):
- HAAO (3-hydroxyanthranilate 3,4-dioxygenase)
- KYNU (kynureninase)
- NADSYN1 (NAD synthetase 1)
- NAMPT (nicotinamide phosphoribosyltransferase)
- NAPRT (nicotinate phosphoribosyltransferase)
- NMNAT1 (nicotinamide nucleotide adenylyltransferase 1)
- NMNAT2 (nicotinamide nucleotide adenylyltransferase 2)
- NMNAT3 (nicotinamide nucleotide adenylyltransferase 3)
- QPRT (quinolinate phosphoribosyltransferase)

Link: http://amigo.geneontology.org/amigo/term/GO:0009435
